Organism: Homo sapiens
Source: Rat Genome Database disease ontology annotations
Evidence codes: EXP inferred from experiment; IAGP association of genotype and phenotype

Genes annotated directly (1):
- HPD (4-hydroxyphenylpyruvate dioxygenase): EXP from CTD; IAGP from ClinVar; IAGP from OMIM; 5 more

Disease: hawkinsinuria
An amino acid metabolic disorder characterized by a defect in tyrosine metabolism with transient metabolic acidosis and tyrosinemia that improves with a phenylalanine and tyrosine restricted diet and presence of the hawksin metabolite in the urine throughout life that has material basis in heterozygous mutation in HPD on chromosome 12q24.31.
Identifier: DOID:0111362
Synonyms: 4-alpha-hydroxyphenylpyruvate hydroxylase deficiency; 4-HPPD deficiency; 4-hydroxyphenylpyruvic acid dioxygenase deficiency
Parent terms: is a autosomal dominant disease; is a tyrosinemia
